cell proliferation in bone marrow
Rattus norvegicus, Gene Ontology annotations

The multiplication or reproduction of cells, resulting in the expansion of a cell population in the bone marrow.

Identifier: GO:0071838
Synonyms: bone marrow cell proliferation
Parent terms: is a cell population proliferation
Aspect: biological process
Evidence codes: ISO sequence orthology

Genes annotated directly (2):
- Lipa (lipase A, lysosomal acid type): acts upstream of or within, ISO
- Ace (angiotensin I converting enzyme): involved in, ISO
